Organism: Homo sapiens
Source: ChEA3 tissue library, hematopoietic
Content: genes co-expressed with the factor in samples of this tissue

Co-expressed genes (300):
SOX2, OTX2, C2CD4C, DUSP9, POU5F1, SOX14, EMILIN3, EEF1A2, KIF1A, GPC3, NKX6-1, HOXC13, SMIM10L2A, COL2A1, SOX21, GBX1, CAMSAP3, KCNS3, PALM3, DLX5, LINGO1, GSTM3P1, GPC4, TMEM59L, HOXA13,
PTPRU, HS6ST2, PEG10, FAM131C, ART5, GPRC5B, SMTNL2, SHISA3, LGR4, C1QL4, GOLGA2P7, SYPL2, SALL3, CCNO, GABRA5, KCNJ4, ELOVL2, SH2D5, DAZL, RP11-746P2.3, RP11-178C3.8, VAX2, NALF2, TMEM54, RPL4,
KISS1R, JAG2, CNN2P12, LHX2, VWA1, CBS, PACSIN3, ASPNAT, HOXD13, NKX3-2, GDF1, PSAT1, RP11-713C19.1, RAX, SLC26A10P, SLC7A3, PRIMA1, ZIC2, GNG13, FA2H, FOXA1, EPOP, BARX1, VPS37D, CRYBB3,
POU3F2, PKM, C1QL1, ONECUT2, SAPCD2, ASS1, CERS1, RP5-878I13.2, COL26A1, ME1, RP11-5P18.10, FAM181A, EFNA2, RP11-642E20.3, UBE2SP1, RCOR2, SLC25A51P1, BRSK2, HSPD1P21, OR5M7P, ABCA3, OR2A25, RP11-52M17.1, RP11-332E19.1, KRTAP3-2,
OR52S1P, RP11-472G23.3, AC005626.3, EYA2, CDRT15P5, MRPS5P4, SP9, RP3-378P9.1, RBMY2AP, NUTF2P4, OR10S1, RP11-638D14.1, RBMY2CP, RBMY2DP, DNAJC19P3, RP11-468N14.5, RP11-521F1.1, IMMP1LP2, RP11-79J24.1, HMGN2P18, TOMM22P2, CTD-2218K11.3, CYCTP, AC016694.2, RP13-526J3.1,
OR2W5, MTCO3P1, SCARF2, RP3-422G23.3, RP11-332P22.2, DPYSL5, RP11-339A11.3, RP11-638L3.2, KLHL41, RP11-583F24.7, RP5-984P4.1, TRIM9, TUBB2B, IGHVII-30-1, HSPE1P13, TFAP2D, DLX4, OR2I1, KLHL17, C3orf22, MDK, EFNB1, RIMS4, REG3A, RP11-64C12.7,
FEZF1, UQCRFS1P2, UBE2S, RP11-718L23.1, GBX2, OR5G5P, FOXD3, RP11-184C23.4, CTD-3074O7.7, B4GALNT4, NCAM2, OR1F1, CD276, RPRM, ASIC1, PTPRF, PRSS3P4, OR5H8, EEF1A1P5, ADAM11, WNK2, UCHL1, LGI2, SLC7A2, PLK1,
PHB1P17, TOMM40, ZNF277, TLX1, UROC1, RP11-533K9.3, CDX2, PAX2, CBARP, KCNQ3, PRDM13, SLC4A11, BTBD16, HOXD12, KRT18P21, EN2, KIRREL2, HMX2, LPCAT1, GGT2P, SLC39A14, NPAS3, KRT76, PPP4R4, SLC25A52,
MYO10, PLCH1, PLAAT1, RP11-618I10.2, PRR36, IRX2-DT, CSPG5, DLX1, RP11-534I8.1, HSPA12A, KLHL25, OR5H7P, CTXN1, CKB, CABS1, NFS1, TCFL5, IRS4, DEFA10P, RP11-141C7.5, PCDHB5, PCMTD1P3, RAC3, ALX1, PFN2,
CTB-164L20.1, ANXA4, FZD9, AC126365.1, ZNF536, SP7, HMX3, PGAM1, ENPP7P4, ZNF117, RP11-106D4.3, ZSWIM5P2, KLRG2, RP11-108F13.2, GJA3, DEUP1, RP11-357K9.2, IFIT5, EIF4A1P1, KIF2B, FNDC4, CELSR2, B4GALNT3, MTCO2P31, RP11-35N6.6,
RP11-573D15.1, FIBCD1, NNAT, ARB2BP, RP11-364B14.3, VARS1, TP73, RTN4RL1, PRSS35, EEF2, PRSS12, SMARCA1, PPP1R27, RP11-349A22.2, DKK2, RET, AGAP10P, B4GALNT1, GLO1, PGRMC1, ARHGEF25, FLRT1, AGAP1, OR7E104P, HOXC11,
NTSR1, TUBA1C, ARHGAP39, AC007325.2, DMRTA2, PCBP4, PRSS58, MYC, NOC2L, HSD11B2, CACNB1, MYADML2, EBF3, AC087762.1, TOMM20, ZBTB45P2, BCHE, NXPH4, SEPTIN8, ECM1, SLC25A1P3, TRAP1, HOXD4, RP11-89A16.1, AC009133.23

Transcription factor: NKX2-2 (NK2 homeobox 2)
